Organism: Danio rerio
Source: FishEnrichr library Anatomy GeneRIF Predicted zscore
Set type: genes predicted for the term from their co-expression with genes already linked to it

Genes (45):
wls, dusp6, fgfr2, cemip2, gli2a, hmcn2, epha4a, mdka, cav1, wnt5b, hapln1a, nrarpa, gli1, mmp15b, col4a6, foxc1b, ptch2, yap1, znf503, frem1b, smo, adgra2, lamb1a, gli2b, cdon,
selenon, boc, fzd2, net1, dld, col12a1a, crabp2a, notch3, foxc1a, lama5, myh10, angptl2b, col4a5, sulf1, cdh2, pdgfra, meis1b, fbn3, amotl2a, dlx3b

Set: whole organism
